GO term: negative regulation of viral life cycle
Species: Mus musculus
Database: Gene Ontology annotations
Description: Any process that stops, prevents or reduces the frequency, rate or extent of viral life cycle.
Identifier: GO:1903901
Synonyms: down regulation of viral life cycle; down-regulation of viral life cycle; downregulation of viral life cycle
Parent terms: is a negative regulation of viral process; is a regulation of viral life cycle
Regulates: negatively regulates viral life cycle
Child terms with annotated genes: negative regulation of intracellular transport of viral material (2)
Aspect: biological process
Evidence codes: IEA electronic annotation; ISO sequence orthology

Genes annotated directly (3):
- Ark2n (arkadia (RNF111) N-terminal like PKA signaling regulator 2N): involved in, ISO
- Csnk2b (casein kinase 2, beta polypeptide): acts upstream of or within, ISO | involved in, IEA; ISO
- Ppia (peptidylprolyl isomerase A): involved in, ISO

Further genes annotated to more specific terms (2):
- Trim15 (tripartite motif-containing 15)
- Bst2 (bone marrow stromal cell antigen 2)
